Organism: Drosophila melanogaster
Source: Alliance of Genome Resources disease annotations
Evidence codes: IEA electronic annotation

Associated genes (1):
- Cog6 (Component of oligomeric golgi complex 6): implicated via orthology, IEA based on COG6 (Hsa)

Disease: congenital disorder of glycosylation type IIl
A congenital disorder of glycosylation type II that has material basis in an autosomal recessive mutation of the COG6 gene on chromosome 13q14.11.
Identifier: DOID:0070264
Synonyms: CDG2L; CDG IIl; CDGIIl; CDG syndrome type IIL; COG6-CGD; COG6-CONGENITAL DISORDER OF GLYCOSYLATION
Parent terms: is a congenital disorder of glycosylation type II; is a autosomal recessive disease
